Organism: Homo sapiens
Source: DoRothEA, low-confidence levels D and E
Confidence scale: A (highest, curated) to E (lowest, predicted from motifs or co-expression)

Confidence D, negative mode of regulation (3):
- BCL2 (BCL2 apoptosis regulator)
- BID (BH3 interacting domain death agonist)
- CCNA2 (cyclin A2)

Confidence D, positive mode of regulation (17):
- AC104534.3
- BANP (BTG3 associated nuclear protein)
- BCAS3 (BCAS3 microtubule associated cell migration factor)
- CEBPA (CCAAT enhancer binding protein alpha)
- CRABP1 (cellular retinoic acid binding protein 1)
- CXCR4 (C-X-C motif chemokine receptor 4)
- GFI1 (growth factor independent 1 transcriptional repressor)
- HNRNPL (heterogeneous nuclear ribonucleoprotein L)
- ID2 (inhibitor of DNA binding 2)
- LEF1 (lymphoid enhancer binding factor 1)
- MYC (MYC proto-oncogene, bHLH transcription factor)
- RBPJ (recombination signal binding protein for immunoglobulin kappa J region)
- RPS19 (ribosomal protein S19)
- SLC25A42 (solute carrier family 25 member 42)
- SOX9 (SRY-box transcription factor 9)
- THADA (THADA armadillo repeat containing)
- YOD1 (YOD1 deubiquitinase)

Transcription factor: ZBTB16 (zinc finger and BTB domain containing 16)
